CERS2 (Homo sapiens): relations recorded in curated interaction databases

CERS2 interacts with ACKR2 (BioGRID) [PMID 33961781]; AGR2 (BioGRID) [PMID 30575818]; AHNAK (BioGRID) [PMID 33961781]; AHNAK2 (BioGRID) [PMID 33961781]; ANXA6 (BioGRID) [PMID 33961781]; ARHGEF7 (IntAct) [PMID 20195357]; ARVCF (BioGRID) [PMID 33961781]; ASGR1 (IntAct/BioGRID/HPRD) [PMID 11543633, 21988832]; ASGR2 (IntAct/BioGRID/HPRD) [PMID 11543633, 21988832]; ATP2A1 (BioGRID) [PMID 34079125]; ATP5F1A (BioGRID) [PMID 33961781]; ATP5F1B (IntAct/BioGRID) [PMID 28514442, 33961781]; ATP5F1C (BioGRID) [PMID 33961781]; ATP5F1D (BioGRID) [PMID 33961781]; ATP5IF1 (BioGRID) [PMID 33961781]; ATP5ME (BioGRID) [PMID 33961781]; ATP5PB (IntAct/BioGRID) [PMID 26186194, 28514442, 33961781]; ATP5PF (BioGRID) [PMID 33961781]; ATP6AP2 (IntAct/BioGRID) [PMID 26496610]; ATP6V0A2 (BioGRID) [PMID 33961781]; ATP6V0C (IntAct/BioGRID/HPRD) [PMID 11543633, 21988832, 33961781]; ATP6V0D2 (BioGRID) [PMID 33961781]; BCAP31 (BioGRID) [PMID 34079125]; BIRC2 (BioGRID) [PMID 33961781]; C12orf75 (BioGRID) [PMID 33961781].
CERS2 interacts with C1orf21 (BioGRID) [PMID 33961781]; C3AR1 (IntAct/BioGRID) [PMID 28514442, 33961781]; C5AR1 (BioGRID) [PMID 33961781]; CA9 (BioGRID) [PMID 28692057]; CACNA2D1 (BioGRID) [PMID 33961781]; CADM4 (BioGRID) [PMID 33961781]; CANX (BioGRID) [PMID 35271311]; CCDC6 (BioGRID) [PMID 32062451]; CCNY (BioGRID) [PMID 33961781]; CCNYL1 (BioGRID) [PMID 33961781]; CD2AP (BioGRID) [PMID 33961781]; CD63 (BioGRID) [PMID 33961781]; CDC42 (BioGRID) [PMID 31871319]; CDCA3 (BioGRID) [PMID 33961781]; CEP41 (BioGRID) [PMID 33961781]; CFTR (IntAct) [PMID 36012204]; CHMP3 (BioGRID) [PMID 33961781]; CMKLR1 (BioGRID) [PMID 33961781]; CNTN1 (BioGRID) [PMID 33961781]; COIL (BioGRID) [PMID 34079125]; CPNE2 (BioGRID) [PMID 33961781]; CSNK1G2 (BioGRID) [PMID 33961781]; CSNK1G3 (BioGRID) [PMID 33961781]; CSNK2B (BioGRID) [PMID 35271311]; DIAPH1 (BioGRID) [PMID 33961781].
CERS2 interacts with DLG1 (BioGRID) [PMID 33961781]; DPP4 (BioGRID) [PMID 34709727]; DRD2 (IntAct/BioGRID) [PMID 28298427]; EEPD1 (BioGRID) [PMID 33961781]; EFNA5 (BioGRID) [PMID 33961781]; EGFR (BioGRID) [PMID 24797263]; EIF3A (BioGRID) [PMID 33961781]; ELOVL1 (BioGRID) [PMID 20937905]; ELOVL2 (BioGRID) [PMID 20937905]; ELOVL3 (BioGRID) [PMID 20937905]; ELOVL4 (BioGRID) [PMID 20937905]; ELOVL5 (BioGRID) [PMID 20937905, 34079125]; ELOVL6 (BioGRID) [PMID 20937905]; ELOVL7 (BioGRID) [PMID 20937905]; ENAH (BioGRID) [PMID 33961781]; EPB41L2 (BioGRID) [PMID 33961781]; EPB41L3 (BioGRID) [PMID 33961781]; EPPK1 (BioGRID) [PMID 33961781]; ERGIC1 (BioGRID) [PMID 34079125]; ERICH5 (BioGRID) [PMID 33961781]; ESR1 (IntAct/BioGRID) [PMID 31527615]; ESR2 (BioGRID) [PMID 29509190]; FAS (BioGRID) [PMID 34917906]; FLOT1 (BioGRID) [PMID 22939629]; FUBP1 (BioGRID) [PMID 22939629].
CERS2 interacts with FYN (BioGRID) [PMID 33961781]; FZD7 (BioGRID) [PMID 33961781]; GABBR2 (IntAct) [PMID 20195357]; GAP43 (BioGRID) [PMID 33961781]; GAS1 (BioGRID) [PMID 33961781]; GJD3 (BioGRID) [PMID 34079125]; GNAO1 (BioGRID) [PMID 33961781]; GNAQ (BioGRID) [PMID 33961781]; GNAS (BioGRID) [PMID 33961781]; GNAZ (BioGRID) [PMID 33961781]; GPR17 (BioGRID) [PMID 33961781]; GPR173 (BioGRID) [PMID 33961781]; GPR35 (BioGRID) [PMID 33961781]; GPRIN1 (BioGRID) [PMID 33961781]; H4C1 (BioGRID) [PMID 30804502]; H4C11 (BioGRID) [PMID 30804502]; H4C12 (BioGRID) [PMID 30804502]; H4C13 (BioGRID) [PMID 30804502]; H4C14 (BioGRID) [PMID 30804502]; H4C15 (BioGRID) [PMID 30804502]; H4C16 (BioGRID) [PMID 30804502]; H4C2 (BioGRID) [PMID 30804502]; H4C3 (BioGRID) [PMID 30804502]; H4C4 (BioGRID) [PMID 30804502]; H4C5 (BioGRID) [PMID 30804502].
CERS2 interacts with H4C6 (BioGRID) [PMID 30804502]; H4C8 (BioGRID) [PMID 30804502]; H4C9 (BioGRID) [PMID 30804502]; HNRNPH1 (BioGRID) [PMID 26760575]; HRAS (BioGRID) [PMID 33961781]; HSD17B11 (BioGRID) [PMID 34079125]; HSD17B12 (BioGRID) [PMID 20937905]; HSD3B7 (BioGRID) [PMID 34079125]; HSP90AA1 (IntAct/BioGRID) [PMID 20195357]; HTR1B (BioGRID) [PMID 33961781]; HTR2C (IntAct/BioGRID) [PMID 28514442, 33961781]; IER3IP1 (IntAct/BioGRID) [PMID 32296183]; INA (BioGRID) [PMID 33961781]; INPP5A (BioGRID) [PMID 33961781]; IPPK (IntAct/BioGRID) [PMID 28514442]; KDSR (BioGRID) [PMID 33961781]; KIF1B (IntAct) [PMID 20195357]; KPNB1 (IntAct/BioGRID) [PMID 26496610]; LAMP2 (BioGRID) [PMID 34079125]; LAMTOR1 (BioGRID) [PMID 33961781]; LMNA (BioGRID) [PMID 32344865]; LNPK (BioGRID) [PMID 34079125]; LPAR1 (IntAct/BioGRID) [PMID 26186194, 28514442, 33961781]; LYN (BioGRID) [PMID 33961781]; MEAK7 (BioGRID) [PMID 33961781].
CERS2 interacts with MICAL1 (BioGRID) [PMID 33961781]; MVB12A (BioGRID) [PMID 33961781]; MVB12B (BioGRID) [PMID 33961781]; NCAM1 (BioGRID) [PMID 33961781]; NDN (IntAct/BioGRID) [PMID 17353931]; NEDD4L (BioGRID) [PMID 33961781]; NFE2L2 (IntAct/BioGRID) [PMID 32911434]; NRP1 (BioGRID) [PMID 34709727]; OGDH (BioGRID) [PMID 33961781]; OPRL1 (BioGRID) [PMID 33961781]; OTULINL (BioGRID) [PMID 31056421]; P2RY1 (BioGRID) [PMID 33961781]; P2RY6 (IntAct/BioGRID) [PMID 30833792]; PACSIN3 (BioGRID) [PMID 33961781]; PAG1 (BioGRID) [PMID 33961781]; PALM (BioGRID) [PMID 33961781]; PALM2AKAP2 (BioGRID) [PMID 33961781]; PCM1 (BioGRID) [PMID 32062451]; PEX6 (IntAct/BioGRID) [PMID 21988832]; PILRB (BioGRID) [PMID 33961781]; PLEC (BioGRID) [PMID 33961781]; PLEKHA4 (BioGRID) [PMID 31091453]; POMK (IntAct/BioGRID) [PMID 26186194, 28514442, 32707033, 33961781]; PPP2R5E (BioGRID) [PMID 33961781]; PRKAA1 (BioGRID) [PMID 33961781].
CERS2 interacts with PRKAA2 (BioGRID) [PMID 33961781]; PRKCA (BioGRID) [PMID 33961781]; PRRC1 (BioGRID) [PMID 33961781]; PSMD14 (IntAct) [PMID 20195357]; PTPN11 (BioGRID) [PMID 33961781]; PTPN5 (IntAct/BioGRID) [PMID 28330616]; PTPRA (BioGRID) [PMID 32062451]; PTPRE (BioGRID) [PMID 27432908]; PTPRG (BioGRID) [PMID 33961781]; PYGB (BioGRID) [PMID 33961781]; RAB5IF (IntAct) [PMID 17353931]; RAB9A (BioGRID) [PMID 34079125]; RAC2 (BioGRID) [PMID 31871319]; RAVER1 (BioGRID) [PMID 33961781]; RELL1 (IntAct/BioGRID) [PMID 28514442]; RET (BioGRID) [PMID 32062451]; RETREG3 (BioGRID) [PMID 33961781]; RFTN1 (BioGRID) [PMID 33961781]; RHOA (BioGRID) [PMID 31871319]; RNF4 (BioGRID) [PMID 29180619]; ROCK1 (BioGRID) [PMID 33961781]; RPN1 (BioGRID) [PMID 34079125]; RPN2 (BioGRID) [PMID 34079125]; S1PR4 (BioGRID) [PMID 33961781]; SEC61B (BioGRID) [PMID 34079125].
CERS2 interacts with SEC62 (BioGRID) [PMID 34079125]; SGCZ (BioGRID) [PMID 33961781]; SLC15A3 (IntAct/BioGRID) [PMID 30833792]; SLC19A2 (BioGRID) [PMID 21988832]; SLC22A1 (IntAct/BioGRID/HPRD) [PMID 11543633, 21988832]; SLC39A1 (BioGRID) [PMID 21988832]; SMPDL3B (BioGRID) [PMID 33961781]; SNAP23 (BioGRID) [PMID 33961781]; SPTAN1 (BioGRID) [PMID 33961781]; SRC (BioGRID) [PMID 33961781]; SSR1 (BioGRID) [PMID 34079125]; STXBP2 (BioGRID) [PMID 33961781]; SYAP1 (BioGRID) [PMID 33961781]; SYVN1 (BioGRID) [PMID 31056421]; TACR1 (IntAct/BioGRID) [PMID 28514442, 33961781]; TCTN2 (IntAct/BioGRID) [PMID 26638075]; TCTN3 (IntAct/BioGRID) [PMID 26638075]; TECR (BioGRID) [PMID 20937905]; TIPARP (BioGRID) [PMID 35439318]; TJP1 (BioGRID) [PMID 33961781]; TLN1 (BioGRID) [PMID 33961781]; TMBIM6 (BioGRID) [PMID 21988832]; TMEM106B (BioGRID) [PMID 33545068]; TMEM216 (IntAct/BioGRID) [PMID 26638075]; TMEM238L (IntAct) [PMID 33112233].
CERS2 interacts with TMT1A (BioGRID) [PMID 34079125]; TNFSF18 (BioGRID) [PMID 33961781]; TRIM25 (BioGRID) [PMID 29117863]; TRIM67 (BioGRID) [PMID 36215168]; TRIP12 (BioGRID) [PMID 33961781]; TSG101 (BioGRID) [PMID 33961781]; TSPAN15 (BioGRID) [PMID 33961781]; TTYH1 (BioGRID) [PMID 33961781]; UBQLN2 (BioGRID) [PMID 30442662]; ULBP3 (BioGRID) [PMID 33961781]; UNC93B1 (IntAct/BioGRID) [PMID 30833792]; VIM (BioGRID) [PMID 33961781]; VIPR1 (BioGRID) [PMID 33961781]; VIPR2 (IntAct/BioGRID) [PMID 28514442, 33961781]; VIRMA (BioGRID) [PMID 29507755]; VPS26A (BioGRID) [PMID 33961781]; VPS28 (BioGRID) [PMID 33961781]; VPS37C (BioGRID) [PMID 33961781]; YAP1 (BioGRID) [PMID 33961781]; YES1 (BioGRID) [PMID 33961781]; YIF1A (IntAct/BioGRID) [PMID 32296183]; ZNF598 (BioGRID) [PMID 28685749]; ZRANB1 (BioGRID) [PMID 35944360].